Organism: Macaca mulatta
Source: Gene Ontology annotations
Aspect: biological process
Evidence codes: IBA biological aspect of ancestor; IEA electronic annotation

Genes annotated directly (3):
- PLK3 (polo like kinase 3): involved in, IBA; IEA
- STX5 (syntaxin 5): involved in, IEA
- VRK1 (VRK serine/threonine kinase 1): involved in, IEA

GO term: Golgi disassembly
A cellular process that results in the breakdown of a Golgi apparatus that contributes to Golgi inheritance.
Identifier: GO:0090166
Synonyms: Golgi apparatus disassembly
Parent terms: is a Golgi organization; is a organelle disassembly; part of Golgi inheritance
